Organism: Rattus norvegicus
Source: Alliance of Genome Resources disease annotations
Evidence codes: IAGP association of genotype and phenotype; IEA electronic annotation

Associated genes (3):
- Alas2 (5'-aminolevulinate synthase 2): implicated via orthology, IEA based on ALAS2 (Hsa)
- Fech (ferrochelatase): implicated via orthology, IEA based on FECH (Hsa)
- Uros (uroporphyrinogen III synthase): implicated via orthology, IEA based on UROS (Hsa); IEA based on UROS (Hsa), Uros (Mmu) | implicated, IAGP PMID:30454868

Disease: cutaneous porphyria
An autosomal recessive porphyria that is due to a deficiency of UROPORPHYRINOGEN III SYNTHASE in the BONE MARROW; also known as congenital erythropoietic porphyria. This disease is characterized by SPLENOMEGALY; ANEMIA; photosensitivity; cutaneous lesions; accumulation of hydroxymethylbilane; and increased excretion of UROPORPHYRINS and COPROPORPHYRINS.
Identifier: DOID:13271
Synonyms: CEP; congenital erythropoietic porphyria; deficiency of uroporphyrinogen III synthase; Erythropoietic Porphyrias; Gunther's Disease; Gunther Disease
Parent terms: is a porphyria; is a Genetic Skin Diseases
